Set: KNS60
Species: Homo sapiens
Database: Harmonizome dataset CCLE Cell Line Gene Mutation Profiles
Description: cell line derived from central_nervous_system (Cancer Cell Line Encyclopedia)
Set type: cell line
Association: gene-cell line associations by mutation of gene in cell line
Measurement: gene mutation by hybrid capture sequencing

Genes (101):
ABL1 ACVR1B ADAM28 ADCK1 ADGRG4 AFF4 AKAP12 ALK ATM AURKC CARD10 CDH11 CDK18 CDKN2C CLP1 CLTCL1 CREB3L2 CSNK1G2 CYP24A1 DGKB DNAH8 DYRK1A EDN1 EGFR EIF3A
EPHA2 ERCC6 ETV1 FGFR3 FLI1 FN1 GLI1 GRB2 GRIA3 GRK2 GUCY2C HIF1A HNF1A ILK ITGB4 ITPR2 JAK1 KNL1 LATS2 LIMK2 LRP1 MAMDC4 MAML3 MAP3K1 MAP3K14
MAP3K21 MAPK10 MAPK14 MAST1 MECOM MKNK2 NACA NCAM1 NCOA3 NEK9 NFIA NR1H2 NUP133 PAX3 PCDH15 PDGFRA PGR PHF3 PIK3C2A PIK3CD PIP5K1A PKHD1 PLEKHA5 PMS2 PRKDC
PTK2B RAP1GDS1 RAPGEF2 RBL2 RBPJ RECQL4 RELA RNASEL ROCK1 RPS6KB1 SKP2 SPTAN1 STK25 STK31 TEC TLK1 TP53 TP63 TRIM24 TRPS1 TTBK1 TTN VEGFC WNK4 XPO5
ZBTB16
